brain fiber tract
Mus musculus, Alliance of Genome Resources curated wild-type expression

Identifier: EMAPA:38283
Parent terms: is a nerve fiber tract
Aspect: anatomical structure

Genes expressed here (3):
- Cntn2 (contactin 2): (TS26, immunohistochemistry) PMID:21368052
- L1cam (L1 cell adhesion molecule): (TS27, immunohistochemistry) PMID:22821687; (TS26, immunohistochemistry) PMID:21368052
- Sema6a (sema domain, transmembrane domain (TM), and cytoplasmic domain, (semaphorin) 6A): (TS28, knock-in reporter) PMID:19063725
